Gcnt3
Mus musculus, miEAA, miRTarBase mature

microRNAs (4):
mmu-miR-139-5p mmu-miR-3082-5p mmu-miR-3091-5p mmu-miR-665-3p
